Organism: Mus musculus
Source: miEAA, GO Annotations indirect mature

microRNAs (13):
mmu-miR-200a-3p mmu-miR-9-5p mmu-miR-34a-5p mmu-miR-204-5p mmu-miR-29b-3p mmu-miR-340-5p mmu-miR-217-5p mmu-miR-7b-5p mmu-miR-146b-5p mmu-miR-199a-5p mmu-miR-22-3p mmu-miR-138-5p mmu-miR-195a-5p

microRNA set: negative regulation of peptidyl-lysine acetylation (GO:2000757)
